Organism: Mus musculus
Source: miEAA, MNDR mature

microRNAs (7):
mmu-miR-146a-3p, mmu-miR-146a-5p, mmu-miR-146b-3p, mmu-miR-146b-5p, mmu-miR-182-5p, mmu-miR-30e-3p, mmu-miR-34b-5p

microRNA set: Prostatic Neoplasms
